PAX3 (paired box 3)
Homo sapiens, ChEA3 tissue library, brain

Content: genes co-expressed with the factor in samples of this tissue

Co-expressed genes (300):
RPS13, RPL10A, RPL36, RPL24, RPL18, RPL11, RPL12, CTB-63M22.1, RPS23, RPL35A, RPL17-C18orf32, RPL35, RPL27, AC016739.2, RPL32, RPSA, RPS21, IRX3, RPS10, RPL13, RPS20, IGDCC3, RPL23, RPL38, RPS16,
RPS25, RPL22, RPS17, AC006386.1, AC012005.1, RPS19, NACA, RPL19, RPS18, H3-3A, RPL17, PCDH8, RPL37, RP11-621K7.1, ZNF90, RPLP2, RPS2, RPL28, RPL18A, RPLP0P2, RPL13A, RPL31, AC018738.2, FAM110A, RP4-765C7.2,
RPS27, RPL23A, RPS15, RPS26, RPL14, RPL6, NACA4P, RPL26, RPL37A, RPS12, RPS14, RPL30, RPS5, IGF2BP1, NOP53, RPL7A, HES5, RPS28, FAU, RANBP1, RPS24, AC010970.2, BTF3, SOX3, SERF2,
RPS6, AC090498.1, RP11-864N7.2, HNRNPM, LRRC75A, POU3F2, RPL3P4, RPS3, RPLP1, PCBP2, RPL36A, RP11-290O12.1, RPS7, RP11-452G18.2, FBL, RPS29, NAP1L1, OR51A9P, RPL5, EEF1B2, RPS8, SNRPD1, RP11-421B23.2, RP6-29D12.2, RP11-36C20.1,
SNRPF, YBX1, TMA7, MRPS35P2, SELENOH, RP5-824H1.1, RP11-464I4.1, TRBV6-9, RP11-507A3.1, RPL23AP76, PABPC1, MTND5P34, RP11-324E6.4, AC005042.3, CTD-2331H12.9, FCF1P9, MDK, RP11-449D8.3, RP11-138A23.1, AP000350.8, RP11-567B20.1, CSTP2, AC073135.7, SEPTIN14P13, SEPTIN14P3,
SEPT14P9, TRBV22OR9-2, TRBV7-7, FTLP18, RP11-5P18.11, POLR2LP1, PRR20FP, RPL22P5, IGLV3-7, RP11-27G13.4, RP11-160C18.4, AC004062.2, RP11-366N18.5, RP5-1014O16.9, MTND3P3, IGLJ6, TRIM60P10Y, USP9YP35, GS1-388B5.8, ELOCP15, ELOCP8, AC015818.6, RP11-100N3.2, RP11-23B5.2, RP11-292K15.1,
RFPL4AP7, RP11-1396O13.14, RP11-639F1.1, IGLV3-6, GU182353.5, GU182355.5, AC005042.1, AC006499.9, AC008622.1, AC010518.2, AC011380.1, AC012363.1, AC016734.1, AC022210.1, AC026449.1, AC055866.1, AC063956.1, AC063956.2, AC069499.1, AC073130.2, AC098784.1, AC104581.1, AC105009.1, AL135842.1, AL138751.1,
AL158839.1, AL162426.1, AL356135.1, AP001888.1, CH17-184J24.5, CR759815.1, CR847794.1, CT476828.15, CT476828.7, CT476828.8, GU182339.12, GU182339.6, GU182343.5, GU182347.12, GU182352.6, GU182354.3, GU182354.5, GU182358.3, IGHD1-1, IGHD1-14, IGHD1-20, IGHD1-26, IGHD1-7, IGHD1OR15-1A, IGHD1OR15-1B,
IGHD2-15, IGHD2-2, IGHD2-21, IGHD2-8, IGHD3-16, IGHD3-22, IGHD3-3, IGHD3-9, IGHD4-11, IGHD4-17, IGHD4-23, IGHD4-4, IGHD4OR15-4A, IGHD4OR15-4B, IGHD5-12, IGHD5-18, IGHD5-24, IGHD5-5, IGHD5OR15-5A, IGHD5OR15-5B, IGHD6-13, IGHD6-19, IGHD6-25, IGHD6-6, IGHD7-27,
IGHVIII-22-2, MICG, NMTRS-TGA3-1, RP1-66C13.2, RP11-145M9.2, RP11-157B13.10, RP11-324E6.8, RP11-467N20.8, RP4-655C5.7, RP6-166C19.18, RP6-166C19.23, TEX28P1, TEX28P2, TRBD1, TRDD1, TRDD2, TRDD3, USP9YP24, VN1R105P, WI2-1043J20.1, XXBAC-BCX105G6.11, ZNF736P12Y, IGHJ1P, IGHD2OR15-2A, IGHD2OR15-2B,
IGLV3-30, ELOCP12, ELOCP6, RP11-1437A8.2, RP4-813F11.3, GU182360.3, RP11-395E19.5, KRT18P53, RP11-586K12.7, AL049872.1, AC018902.1, RP11-564H18.1, SPRR2C, TSPY16P, RP5-1021I20.7, REXO1L9P, AC007322.5, CH17-184J24.3, CH17-184J24.4, CH17-220P3.1, CH17-220P3.2, CH17-220P3.3, RP11-453N3.7, TSPY18P, TSPY19P,
LL22NC03-48A11.14, TRBJ2-1, IGKV2-36, MTND1P1, CTD-3216D2.4, TSPY21P, RP11-468N14.3, RP11-651H2.1, ELOCP35, RP11-552E4.4, RP1-197O17.3, CT47A6, IGHVII-67-1, RP11-434J24.3, IGLJ4, IGHVIII-26-1, RP11-541G7.4, RP11-163I18.2, OR4A48P, IGHV1-14, AC009121.1, RP6-166C19.17, RP6-166C19.20, RP11-147B8.3, AC010518.3
